Organism: Homo sapiens
Source: ChEA3 tissue library, other lower GI
Content: genes co-expressed with the factor in samples of this tissue

Co-expressed genes (300):
DELEC1, CCDC83, TECRL, TRAPPC3L, GCSAML, RP11-749H20.3, AC000367.1, CCDC169, CPLANE1, ZBTB20, ACSBG1, GGNBP1, TPRXL, B3GAT1, LECT2, BEND6, ZNF37A, PATE4, DYNAP, OR11A1, IQCF3, ASB4, TMC2, KCNV1, UGGT2,
CYP46A1, DDHD1, ACSM6, TEX35, CAPS2, REV3L, LHFPL5, ABI2, RPS4XP5, ZPBP2, RP11-453N18.1, RP3-415N12.1, WFDC11, DZIP1, EFCAB6, EPHA6, SOX5, AL023806.1, PLEKHA5, AP002962.1, PPM1D, ZNF621, CFAP69, RP1-224A6.8, ZNF333,
RP11-484L7.2, WDR35, KIAA0825, FBXO15, RP11-157K17.5, ATXN1, CTTNBP2, PRTG, RGR, ADAM32, ZNF37BP, TPH2, RIC8B, PIAS2, AL138479.3, CPN2, HTRA4, AL596220.1, TIGD1, INTU, NXNL2, DYNC2H1, RP11-203I2.2, SHOC1, MTCYBP14,
ZNF571, ZNF670-ZNF695, ZNF254, PGBD2, FCRL5, SLF2, POTEC, NUDT13, TRPS1, SERPINA10, RUFY3, MICU3, ZNF81, FAM120C, RP11-437B10.1, PAPOLB, ZNF93, BNIP3P40, BNIP3P10, PRDM5, CDH12P2, RUFY2, AP000866.1, TCF12, ZNF510,
NECTIN4-AS1, HACE1, CTD-2540L5.9, CFL1P1, SRD5A1, KATNAL1, PNPLA5, IGFL4, NPAP1, RP11-631M21.7, WFDC12, RP1-290F12.3, ZNF480, ZSCAN30, MAGI2, FAM151B, FNTA, AC002400.1, CTD-2554C21.2, WHAMMP2, SPATA31G1, TTL, RP11-522B15.6, FER, BBS9,
AC008072.1, FANCM, RP11-39E3.5, TAS2R64P, WDR41, TRDMT1, GADL1, RNF150, RAD51B, DTWD1, RP1-37M3.8, KLF8, RSPRY1, RP11-95I19.2, FAM185BP, RP11-568G11.4, HRNR, PSMD10P1, PCDHB12, TTC34, PRDX3P4, CPEB1, MON2, RPS15AP16, CCDC144BP,
TSNAX-DISC1, AC006994.1, FLRT2, MTAP, RFTN2, ZNF519, RP11-75A9.3, UNC80, GORAB, ZNF280D, PFN1P2, RP11-342L8.2, TAS2R30, AC011242.5, WWC2, ACSS3, SPATA6L, PDS5B, TSEN15P2, RAD51AP1P1, ZDHHC15, CAMSAP2, STK3, MYO9A, VNN3P,
USP45, RNF138P1, PTPN4, CLN5, TRIM23, ZFP28, GTF2F2P1, CCDC144A, SHPRH, TTC27, ZNF594, KCNG3, B4GALNT2, TRIM33, ICE2, FZD3, ZNF737, XRCC2, ZNF286A, ZNF680, PDE6C, PUS7L, PRDM7, RP4-800M22.2, NAALAD2,
RP11-317B17.4, CLOCK, CYB5R4, RP11-315D13.1, RP11-477E3.2, OSTCP8, SPATA7, MAP1LC3BP1, PABPC4L, GCM2, PTPN13, PHTF1, RP11-95J11.1, RP11-673D15.7, HSPA8P4, SCART1, PCNX4, KANSL1L, SIMC1, PCDHB13, PSME4, PCM1, GPR137C, GXYLT2, KRR1P1,
TERF1, USP46, RP11-29O13.1, RP11-801G16.2, KLHL7, CENPCP1, PLEKHH2, NOVA1, ATRX, PTPN20, MAK16, ATR, ZNF709, INPP4B, DPH6, ALG10B, ARHGAP20, RP11-393I2.2, IFT81, RAB11FIP1P1, TSSK4, TTC7B, CTD-2062A1.2, ATXN3, ZFYVE16,
THAP6, RP11-526A4.1, PRH2, PRKD1, RORB, ERVW-1, HOMER1, RP11-316K19.3, ZNF175, IFNW1, HGF, EFCAB7, LRRC37A3, PREX2, LINC02898, SNRPGP18, ZNF614, USP37, AACSP1, ZNF780A, SAMD3, MBD5, ZNF782, RP11-474L11.5, NIN,
ZNF441, ZNF678, RP11-9J18.1, PIK3C3, KATNBL1, DUTP7, ZNF84, RP11-536C10.3, TAS2R15P, ZBTB10, ASPA, RP11-455G16.1, UBE2CP1, GYPE, MTBP, TOGARAM1, PPM1L, ZNF451, EFCAB13, RP11-712L6.8, RP11-539G18.1, KCNAB1, ANKRD20A19P, TET2, RP11-1029M24.4

Transcription factor: ZFPM2 (zinc finger protein, FOG family member 2)
